GOBP_CELLULAR_RESPONSE_TO_ATP
Mus musculus, MSigDB 2026.2.Mm, GO biological process

cellular response to ATP

Exact source: GO:0071318

Members (15):
Abcc9, Ccl2, Ssh1, Trpv1, Pdxp, Top2b, Ryr1, Sod1, P2rx3, Trpm4, Ryr3, P2rx4, Hsp90b1, Cib2, P2ry12
